Myc (part 3 of 3)
Drosophila melanogaster, TFLink, small- and large-scale evidence

Targets, continued:
LysE, FoxP, CG2865, Prp3, Pcl, CG7460, Ten-m, CG9752, HtrA2, Det, CG4650, Mettl2, CG12347, CG42524, roh, CG2818, TFAM, CG5214, CG32264-RE, CG8243, CG42674, ReepB, Cdk4, CG5447, bic,
wda, stet, CG11530, MFS12, Gdh, CG2617, Pif1B, Zip89B, sgll, CG12951, brm, CG46025, Mccc2, Nhe2, mRpL36, CG13699, CG33303-RA, CG42535, CG7512, CG31848-RA, CG5828, CG5516, Tmc, Art4, Spn-RA,
Pi3K68D, Ddx1, unc-5, Hmt-1, Ctr1C, CG7849, barc, CG9329, ND-20L, CG7985, Cpr65Ax1, CG13026, crb, Plod, CG10466, Acp62F, Hmgcr, Spt20, Bdbt, Tailor, CG34312, Pkg21D, robo2, CG6685, tal-1A,
eRF3, Fum4, CG45428, CG9330, COX5B, CG3581, lectin-24Db, CG15534, Nrx-1, Bcat, CG18135, CG13376, oc, CG13501, Gli, CG14221, CG31636-RA, CG2021, CG7362, CG8970, Cpr49Aa, Pfas, CG4270, CG13202-RA, CG13376-RA,
Egfrap, CG6891, mxc, CG5569, ND-B14.5B, Lar, RPA1, CG11352-RD, Rab21-RC, moi, twe, Crag, Manf, cDIP, mthl14, CG2807, GC, CG15211, CG30460-RA, twi, Spt7, PDCD-5, Fancm, CG42568, mad2,
RpLP0-like, CG44290, tum, disco-r, oxt, DUBAI, CG12935, GstE6, uif, CG2186, Atg8a, Grx3, Ire1, tra2, scpr-B, CG6409, Tl, eIF3k, CG11444, cac, Rdh1, Mgat2, bocks, CG31342, ITP,
CG31086-RA, beat-IIIc, PNPase, CG15083, eIF2gamma, CG42481, grau, CG12811, ps-RK, PGAP3, gNacalpha, ph-p, CG8197, Sam-S, Mrp4, CG13300, qkr58E-2, etaTry, CG18223, CG10151-RD, CG10700, lic, vret, CG9706, CG4238,
Grip163, PP2A-B'-RC, CG43291, Pink1, Ype, kra, Naus, Pbp95, AP-1mu, CG9674, CG3955, CG16918, RabX6, Elovl7, ImpE2, Uro, Reph, Pc, tna, CG34040-RA, CG14053, Slh, RhoGAP93B, Eip63E, CG3719,
dj-1beta, Poxn, CG6277, CG42388-RF, ND-MLRQ, Buffy, CG15742-RC, CG10352, Edem1, SC35-RB, Sr-CII-RA, MED4, CG10565, Lamtor1, Mkk4, CG13192, Rpn13R, CG14341, CG42550-RA, Cpr, Spn85F, ATP7, CG33259-RA, Thor, Roc1a,
CG8468, Sry-delta, ida-RA, nmdyn-D6, KFase, kat-60L1, CG8841, CG31169-RB, Sh, PGAP1, cdi-RA, dlp, et, mldr, CG17646-RA, pdm3, CG8765, eIF4E6, Klp67A, klu, CG4480, CG13511-RA, Cpr67Fa1, NimB4, GstT4,
ATP8A, jb, pit, Tis11, Ror, CG6791, Vha55, RhoGAP1A, His3.3B, CG6983, mei-217, Alg1, CG42531-RA, RpL34a, Argk1, Ace, sws, Cox17, MESK2, CG14490, Als2, Orco, CG9269, Tm1, pho,
stai, Mical, eIF2beta, CG9777, RpL23, SmydA-3, AOX1, CG3198, Dh31, CG32483, tacc, dock, CG31468, CG13585, mtt, Pdi, CG17652, CG32813-RD, CadN2, Vps28, OtopLc, CG31689, Ir94a, Paf-AHalpha, CG32206,
TTLL3A, CG6191, Obp19a, TyrRS-m, NKCC, Gnmt, Fpps, Uch, Gr22a, UQCR-C2, SelR, CG30491, Kdm3, Panx, fiz, Pex10, Sumo, CG14562, zfh2, MED21, Ir56c, Mo25, CG14220, Hat1, Cyp6d4,
CG13245, Csk, wac, upSET, mfr, Rab11-RB, CG32708, Mpcp1, CG42588, CG16956, Gyg, Maf1, Klp98A, CG2747, CG34005-RB, SppL, vtd, CG10089, GlcAT-I, msl-2, GABPI, CG7856, CG1636, Ubc6, norpA,
CG4496, eyg-RA, Ir7e, MESR6, CG31998-RA, CG43192, CCT7, btsz, CycC, CG42267-RB, CG10799, CG5767, Obp19d, CheB93a, Gint3, UQCR-14, CheB38b, bur, croc, Smu1, eIF2B-gamma-RA, OXA1L, CSN4, MtnA, PXo,
CG12991, SerRS, Cka, Ccp84Ac, shv, Sac1, CG4970, CG14608-RC, CG8252, CG32579, pix, ttv, bnb, CG17568, Fem-1, Bili, CG9875, CG17740, SPE, CG6006, CG31064-RE, Pomp, cdm, CG4269, CG43316,
Pdp, hbs-RB, CG7747, CG15439, CG17917, meigo, wor, CG14841, mRNA-cap, Axs, tou, CG12605, COX6B, mRpL18, CG13339-RA, tmod-RC, CG30103, CG1275, Psn, CG7514, Wee1, mle, DIP-epsilon, CG14966, sov,
ttk, Creld, Spt6, Fancd2, CG1792, baz, CG13771, CG13901, eEF1delta, CG8560, key, ppk23, Tim17b2, Cpr73D, CG10062-RA, bys, Mal-B2, Nha2, U2af50, CG9109, d-cup, Rab27, CG8461, ckn, bif,
CG7744, CG10874-RB, fand, CG15097, Diap2, CG33298, CG11417, CG3009, insc, Strica, CG32638, Ank2-RH, CG9257, Got1, Ids, apt, mtsh, CG2444, CG1545, CG43155, ics, CG16970-RA, CG14448, Pfdn1, CAHbeta,
CG7213, Rpp21, frtz, loaf, slbo, CG14137, CG30461, CG43102, Tgt, Cpr76Bb, spz, CG1468, Sr-CI, Hr78, CG15880-RA, tra, ImpE3, CG10562, cpb, Wdr37, cv-2, ppk11, CG34289, disco, Obp83b,
CG4744, CG8613, CG11588-RA, CG10283-RB, Tango5, CG8441, c-cup, LanB1, Dic1, galla-1, Kap3, CG8600, CG14893, CG14739, Polr2I, Blos3, CG11777, sano, CG13366-RB, CG7564, Ugt35D1, Nup75, Atg5, RpS27, smo,
Ktch, ash1, CG33178, CG2321, Skp2, mIF2, CG33171-RE, CG12204, CG12783, Targ2, Kpc1, dup, Pss, mRpS30, CG30387-RG, CG14481, ksh, Spp, CycD, Dnz1, CG4945, CG34231, temp, CG14103, Sfp84E,
CG6028, CG11168-RA, DnaJ-H-RB, lincRNA.331, Diap1, CG34386, Axn, PIG-O, RhoGDI, CG14088, CG3589, Rnf146, Hus1-like, CG34001-RA, alpha-PheRS, CG9590, 312, Ir40a, CG9243, CG18731-RA, Meltrin, CG10738-RA, CG6001, lectin-30A, CG14629,
CG6441, CG12769, Saf-B, CG34278, Gorab, Hmgs, CG8249, CG6195, ATPsynbeta, Dbct, KdelR, CG32022, Mdh2, NiPp1, qkr58E-1, CG34408, CG4553, CG11815, CG18581-RA, Fpgs1, CG14853, Pex1, spas, Pfdn2, BcDNA.GH03108,
sgg, CG4860, CG9775, Vha14-1, MFS3, CG13625, CG33977-RA, CG8944, CG1888, Lamtor5, ldbr, CG3156, CG5466, CG10936, CG17192, Kat60, ATPsynE, tho2, GlyRS, dysf, CG34248, Dcps, Pus7, eEF1alpha1, Cnx99A,
CG11322, CG17375-RA, levy, ATPsynO, Rab9E, CG9171, Tango1, CG18815-RA, slim, BcDNA.GH02439, coil, Kots, BI-1, CG7236, sea, Lipt1, RpS11, CG30108, Aef1, GstD9-RA, 140up, Bet1, Septin2, CG6415, Cdk2,
Sec31, NAT1, Pgant9, CG12224, CG11248, Sec63, CG5177, Fatp2, ninaD, Rbp9, CG8087, CG34302, Galphai, Vm26Aa, msopa, Eip74EF, RpL6, Pdf, Sep5-RB, CG6676, fs(1)M3, Ae2, CG9436, CG32856, CG14075,
Pex19, CG31998, CG12099, CG13931, CG3568, CG32316, mRpL19, AGBE, CG42326-RD, Socs16D-RA, CG42724, CG18735, sage, bru-3-RA, Trf2, CG11699, CG14985-RB, RpS8, Top1, Alp4, GstD11, CG5805, yem, BNIP3, HDAC4-RB,
IscU, AlaRS-m, CG17186, CG12320-RA, Axs-RB, unc-119, CG10864, kis, PCB, CG32264-RF, Syx13, jumu, CG42536, spaw-RA, CG42330-RE, Acbp5, pnr, Rrp4, CG2129, CG14053-RA, pnut, CG34435, ec, Tet, CG32318,
l(2)SH0834, Polr2D, CG32354, betaTub97EF, CG17263, Mob4, Sirup, CG30271, rgr-RA, CG9672, CG31897, Nadsyn, sqd, CG13220, CG7369, CG13983, Rgk3, stau, Dnaaf6, RhoGAP15B, Abl, CG13912, CG30398, Sirt4, Orc1,
Obp57b, tef, D2hgdh, CG18367, cana, wrapper, Irbp, KCNQ-RE, CG7381, Mic26-27, CG7299, CG34148-RA, CG31347, nAChRalpha3, Cks85A, Treh, CG9411, Rbbp5, CG18135-RD, Ir48c, TBC1D23, CG4346, Naa30A, Oseg4, CG15674,
CG14417, Zfrp8-RA, CG34303, Arf4, CG6144, bru1, Eaf, CCT6, Vha44, Hydr2, htt, Ir51b, XRCC1, CG3473, bwa, HLH3B, CG30414-RA, CG4497, EbpII, Msh6, CG4658, G9a, CG18747-RB, CG11275, Nlp,
Act88F, CG44227, swa, Mob2, CG13569, Gagr, mbm, SNF4Agamma, hdly, Rgl, Skadu, alc, CG3902, CG44954, stv, Adgf-A, Debcl, CG8046, para, Top2, chn, CG11999, Aven, mRpS18C, CG43796,
a10, Not11, l(2)37Cd, mRpL12, CG13305, CG13384, oys, chm, Sirt1, Rdh, bbx, mthl3, Kaz1-ORFB, CG11110, CG43448, Rlb1, CG14990, mamo, Rpt1, CG44090, CG33984-RA, Snap24, CG31230, yin, DIP-gamma,
CG17325, GCS1, BuGZ, CG42709, CG7518, CG8142, pan, eIF3d1, cuff, CG42238, SPH93, alpha-Man-Ic, CG14400, CG34300, Ir31a, cdi, srw, cort, CG11060, CG31222-RA, CCHa2, CG8366, CG16978, Brca2, nenya,
l(2)37Bb, CG13933, nito, CG6790, mri, RhoGAP18B, Polr2E, amd, RpL32, wts, beta4GalT7, by, CG17068, Cp16, daw, Tango11, Nt5a, CG6592, jef, MTF-1, osp, botv, Bhmt, CG9966, Pex12,
CG18764, beta-Man, Noc1, CG7054, Nup44A, Elo68alpha, PIG-A, Apc, eIF4H2, kis-RC, Prosbeta4R2, mRpL15, CG34034, Rbm13, CG1998, Gnpat, l(2)not2, CG1105, CG14696-RA, CG32679, CG15629, Rap1, mRpL9, CG12170, gwl,
CG5934, STUB1, Rbp6, kmr, CG46244, CG4611, CG33056-RE, aay, Cdk12, Tasp1, CG14314, DIP-delta, CG10026, CG45087, CG42507, CG11828, CG12093, CG12379, Liprin-gamma, ECSIT, conv, egg, HemK1, Gprk2, Mip,
ArgRS-m, CG44142, Syx5, CG1840, AcCoAS, CG17230, Rint1, Oga, PrBP, Dph5, Vha68-3, Adgf-A2, CG8326, aPKC, CG8997, CG11740, Hers, CG17784, nwk, Tsp86D, l(1)G0020, CG13392, Abd-B, ALiX, CG10863,
CG9541, Dhc98D, Lint-O, beg, CG5910, CG6695, Spn42Da, Grd, asl, Nup358, CG43800, CG43075-RA, Ubc10, glu, grh, hbs, CG43091, CG30376, Gad1, mRpS17, CG32813-RE, KCNQ, RpS5b, Mlh1, rgn,
CG11125, CG3557, pcm, CG33306, CG14695, Cdc14, CG13252, SRPK-RB, ATP6AP2, CG40191, pall, CtsL2, Atu, CG12075, RpS9, Rcd-1, TwdlW, CG6654, ninaG, CG11396, Ephrin, cenB1A-RB, CG7953, CG11858, lmd-RB,
CG13707, Pex11c, Mfe2, orb-RA, Hmg-2, cyc, mthl1, CG6026, CG16989, CG32808, CG10984-RB, CG16986, mRpS23, hth, CG16736, CG13955, CG33658, Tret1-1, Pxd, Nthl1, CG9743, dimm, kis-RA, CG42238-RA, blot,
Ric, Srp19, Ocrl, CG31388-RA, Dis3-RA, a6, CG9467, pen-2, scra, stl, koi, CG6565, Actbeta, FBgn0058460, HDAC6-RB, alpha-Est3, CG2260, CG8507, M1BP, CG34334, mtd, Sema1b, rha, GstE5, RpL27,
Ube3a, PRAS40, CG42263-RB, Ilp6, wgn, CG32313, CG6454, CG34424-RA, Mmp2, CG43814, mRpS25, GlyT, CG13287, CG17681, rho-5, CG34223, Glycogenin-RB, Npc1a, RIOK1, RhoGAPp190, CG11109, Rtnl1, drpr, CG1572, Scgdelta,
VhaPPA1-1, CG10517, CG15149, CG9986, CG34228, flr, Drgx, pain, CG1316, isoQC, Stacl, CG14406, CG13372, Rme-8-RA, CG15877, CG7115, UbcE2M, CG30466-RA, Ube4B, Cpr23B, ABCB7-RA, CG1074, SrpRbeta, CG12520, Mtap,
elav, mRpL33, FoxK, CG13331, CG3769, Sur, pst, pug, Usp8, p38b, Rrp47, Rab5, Pex16, TwdlBeta-RA, lectin-37Db, Prim1, CG11741-RA, pgant10, Pex3, CG12963-RB, sktl, CG34212-RB, cyp33, CG8915, veil,
CG8187, CG1233, CG12567-RE, drosha, CG10431-RA, Or85f, CG8854, CG3746, Cap-D2, Bap60, CG13603, Smr, CG18682-RA, Stoml2, RpL41, CG12239, CG30369, Chchd2, CG7573, Sply, CG34199, CG43064, CG13667, Rbp1-like, CG17855,
CIAPIN1, eIF3b, gammaSnap1, BEAF-32, Klp64D, Ugt317A1, Cyp18a1, CG15233, Ent1, CG15387, gw, CG12702, CtIP, D, wap, CG8064, PhKgamma, CG33796, DZIP1, Cct5-RB, Wdr62, CG14545, Tif-IA, CG42717, GalT1,
CG31232, CG11076, Iswi, CG46311, Dh31-R-RA, CG44477, Tsp42Ee, CG31436, ksr, CG3982, nerfin-1, CG31910, l(2)k14505, Ccp84Ae, Asph, fus, CG13280, Mtp, Obp56b, Mes2, CG30380, pre-mod(mdg4)-T, CG15343, Hayan, tzn,
CG13135-RA, Snm1, E(Pc), Rab8-RA, Vsp37A, CG9917, CG17260, CG8677, CG31848, Ppa, Dhpr, Cam, ppk27, HIP-R, rhea-RA, c, CG16718-RB, CG14668, CG32548, CG32100, RpL27A, RpS15Aa, CG3349, dmrt99B, CG5274,
CG16974-RA, CG4282, CG30082, Prx5, Sry-alpha, chb, Letm1, CG13887-RC, Sce, CG33985-RA, CG14259, CG15580, CG33138-RA, CG14693, Lcp9, CG2694, CG32473-RB, mal, l(1)G0289, strat, Alhambra, Osi14, Mppe, Dtwd2, porin,
l(1)G0004, nAChRbeta3, Cht10, Mybbp1A, spidey, CG32687, CG17359, cyr, CG14929-RA, Glyat, CG4037, CG1582, CG12522-RA, CG44341, Spf30, Pkcdelta, CG5776, Hsc70-5, thoc6, dmt, pwn, ms(3)76Cc, CG42492-RC, CG42810, CG5026,
Pebp1, CG9643, Bro, p115, mbl, Karl-RB, Pep, CG42535-RA, CG15814, CT39356, dia, IntS11, Zw10, CG32708-RA, CG10057, CG13243, sgl, CG17197, Dfd, sip2-RC, trol, betaCOP, CG13711, Kebab, CG12115,
CG13293, Ir-RC, Cip4-RB, bou, Gr47b, sba, CG8519, ZnT77C, icln, CG42857, shd, slmb, CG14852-RA, Socs36E, cutlet, hlk, CG14656-RA, CG9010, ACXD, Grip71, Lim3, H2.0, CG42380, CG15445, mRpL16,
CG9143, CG33230, mRpS6, CG13005, CG7991, Tango2, CG17048, fal, CG6294, CG15742, Zyx, otp, Apc2, CG12299, gfzf, CG5861, CG33260-RB, mfrn, ems, Ssl1, schlank, Rsph3, CG5886, Rif1, S,
beat-Va, CG42733, l(3)80Fg, O-fut2, CHKov1, ItgaPS5, Exo84, SdhC, tacc-RE, Tsen15, CG17571, Mtmr6, CG6398, CG12782, mdy, Dop1R2, CG13012-RB, Cyt-b5-r, CG17233, Oseg1, mRpL43, ps, btn-RA, Cbl, CG13071,
Vps16B, Pfrx, CG11473-RA, CG12934, jet-RA, Usp14, Sidpn, prc, CG34406, CG4831, CG18327, zen2, Gr39b, CG8490, RecQ5-RB, bark, Dus1, BBS1-RA, ftz-f1, Ipp, CG10254, fs(2)ltoPP43-RA, mRpL22, CG6094, CG5151,
Scamp, Keap1, sosie, CG33513-RC, Teh4, HisRS, CG16933, gbb, bond, CSN6, Mmp1-RC, CG14982, CG11825, CG33223, Lrrk, pre-mod(mdg4)-L, CG4161, Ptp69D, Dpm3, BcDNA.GH06717, MESR3, RpL17, CG6432, LanA, CG10063,
CG30048-RB, alpha-Est1, Brf, CG10147, Ehbp1, CG5364, Rh5, CG44329, CG9518, Ssb-c31a, CG17648, FRG1, mmy, GstE7, nesd, Gcna, l(3)05822, CG43736, CG33542-RA, Socs44A, Naxe, btd, CG31702-RA, Dap160, fz2,
Hrb27C, CG34200, Plekhm1, Ac78C-RA, ND-51, Art3, IM18, CG4896, CG14186, CG4629, CG9044, CG31482, CG14359-RA, Chd3, Nup93-1, CG6184, CG12020, Pstk, Ir75c, CG13804-RA, bchs, bip1, Fer2, dnk, Lk6,
CG32452-RB, SiaT, CG6431, Rcd5, PP2A-B'-RK, pre-mod(mdg4)-H, Sras, RabX4, CG14438-RB, side, Pdp1, Stt3B, Dab, CG14304-RB, side-RB, Cdc5, CG17636, alphaKap4, Sap-r, hng1, CG7272, Gmap, CG10576, GrlHz, ed-RA,
MED28, RpLP0, CG5273, CG14572, toc-RF, CG11808, CG12128, alpha-Est10, CG8292, PGRP-LC, Andorra, CG32236, DAAM, r2d2, alph, CG2120, M6, HisCl1, RpL22, CG11741, foi, CG12986, ey, CycH, pes,
tinc, MESK4, CG5937, CG3764, mab-21, lqf, CG6961, Mayo, CG8157, Kr-h1, boi-RD, CG6424, CG13484, CG15368, Sema1a, CG4596, CG15609-RE, bl-RB, Fic, Ser, JMJD7, Cpr49Ac, CG32086, rols, CG2701,
RtcB, Polr3A, CG7058, CG11449, ham, CG34030, mus302, Sirt2, bbc, miple2, nclb, ND-49L, Atg9, ATPsynG, Uba3, CG12279, Irc, TTLL5, bol, CG3649, AlaRS, Nepl3, CG33217, mia-RB, CG30487,
CG6420, Dysb, CG30050-RB, CG9993, CG1620, Mhc, Pgant7, CG11537, WRNexo, mas, CG6607, CG34345, CG15744-RA, px, CG43093, Dmtn, Hasp, CG13041, CG15130, CG10209, L2HGDH, Synd, twr, Eaf6, DptB,
Rpp30, Vha100-1, CG32741-RA, CG46309, Bx, Vps35, Ttc7, Sf3b1, sced, CycH-RA, CG13002, Ppcs, CG32717-RA, Cdc42, Doc3, Rab30, Try29F, SdhB, CG5708, CG3740, CG2608, Acp33A, CG13692, CG30325, CG15650,
Rrp46, Nmnat, Alg-2, Nmdar1, Polr1B, CG33158, Ir41a, vig, CG8520, SLC5A11, Gclc, CG9624, CG4446, rod, CG8389, Oamb, CG18249-RA, SmD3, Jasper, CG13373, CG31267, dac, CanB2, CG12547, CG4278,
Rpn5, Ggamma1, DCTN3-p24, Ntl-RB, wun2, CCAP, Boh2, CG13578, Ced-12, Fit1, CG15820, CG14441, l(3)82Fd-RB, Nab2, CG32712, CG13029, Scp2, CG7049, PIG-P, CG15646, Su(dx), Adgf-B, CG46307, morgue, CLS,
CG8173, Odc1, TBC1D16, sll, CG14755-RA, Dcr-2, CG7523, SP37, otu, Lim1, obst-F, CG4119, vnd, krz, CG31128, plum, EndoB, bur-RA, pdgy, CG32061, l(2)09851, Kmn1, CG1631, raskol, CG10265-RB,
CG31793, CG31367-RA, CG6980, CG34330, rg, alt, esn, CtsL3, CG15186, CG41623-RA, CG15866, scrib, CG42694, CG4975, Tsp42El, Ir94f, CG10801-RA, CG11608-RA, PTP-ER, CG33205-RC, Desat1, CG14478, CheA29a, CG34347, CG5355,
Ibf2, brn, Hr96, EndoGI, CG9839, Lfg, Dad, KrT95D, SLO2, CG6922, CG6071, p120ctn-RA, CG12773, CG4174, Hsc70-4, tth, CG7164, CG13743, CG9281, CG6938, CG11838-RB, SF2, CG9806, CG12679, Grip91,
hdm, Ntl, CD98hc, pyx-RA, CG4972, CG43116, CG15059-RB, CkIIbeta2, nrm, CG44836, CG14495, kek3, CG18581, sro, CG30373, CG8568, CG1690, frc, CG3308, Mgat1, CG12065, CG1113, CG43938, Dyb, CG5853,
grp, Akr1B, NijB, CG12713, NFAT, TfIIA-S, nkd, CG12499, CG14408-RC, Ets96B, beta-PheRS, CG14770, CG18190-RB, TBC1D5, Cbp80, mamo-RC, CG15165, Pde1c, Rab40, Sps1, chif, CG1103, Tsp66E, CG14990-RA, CG32772,
Sec22, Or59a, CG9287, E3, jigr1, RpL38, CG11470, dpr1, CG34371-RA, Tsr1, Sec61gamma, CG15674-RA, Usp39, ghi, osy, mRpS24, NetB, Rad1, CG13631, Elp3, CG12316, Pi4KIIIalpha, Or88a, Msr-110-RC, CG1927,
CG11267, Svil, Map205, elB, GstO3, MED7, CG30379, Tsf2, ph-d-RB, Myb, mod, Syn2-RE, AspRS-m, Spn88Ea, Hk, CG42500, pll, fat-spondin, qua, mrj, CG6482, CG17261-RA, CtBP, Spc105R, CG14416,
Lrpprc2, CG13360, CG43156, Drsl4, kdn, CG33017, Rpt4, TwdlF, wbl, Lime, Pgant1, CG7800, CG15561, Ak6, mfas-RJ, PAPLA1, CG42728-RA, Ibf1, CG31224, Atox1, CG12241, CG10222, iotaTry, hop, CG1946,
Trmt6, PDZ-GEF, Aldh7A1, PGAP2, CG42841, CG32812, CG8248, Rpn10, Mgstl-RA, Rox8, Ahcy, dro6-RA, hzg, Ugt37D1, CG1671, CG14110, BOD1, Tim17a2, CG13287-RA, DNApol-epsilon, DNApol-epsilon-RA, dpr15, CkIalpha, Irbp18, PGRP-SA, CG1540,
Rhau, CG32920, ytr, CG12395, PIG-U, CG43759, CG15673-RC, CG6023, CG13623, yki, PolZ2, Dis3, Cpr72Eb, Nepl16, crol, CG12708, AkhR, AstCC, Pkd2, Mitofilin, Sxl, nom, Calx, Dyro, Ih-RF,
wkd, Tip60, ATPsynCF6, Wdr82, CG11597, CG6497, Cyp301a1, Xpc, vito, unc-4, how, CG3184, anchor, Edc3, Flo2, CG33189, bs, CG17002, CG32452, CG7378, CG15535, CG11906, scaf6, Ssk, Pde6,
Sf3b2, Opbp, Hcf, CG13339, Dr, Iml1, Mdr65, sn, CG13871-RA, t-cup, Cyp4d8, unk, hoip, COX7C, fs(1)N, Alp11, sug, CG18528, CG14630, CG32024, CG34001, Nup188, PAN2, jp, MED9,
sud1, CG11227-RA, Sap130, kek4, CG8908, PolH, CG34288, l(3)04053, CG32950, Galphaq, Kdm4B, CG32625, CG31974, CG45092, mEFTu1, Fkbp59, mthl10, Obp57c, Obp83a, CG43074, CG6640, CG9332, AsnRS-m, CG15143-RA, Strn-Mlck,
mRpS22, CG6857, kcc, CG4853, CG13671, CG10418, dpr4, CG10948, His3, Parg, CG11885, Zcchc7, polybromo, Spc105R-RA, siz, pre-mod(mdg4)-P, Rad17-RA, CG11601, CG42832, Nap1, HP1c, pre-mod(mdg4)-Y, HUWE1, Haspin, pkm,
BEAF-32-RA, CG11638, ire-1-RC, CG14932-RB, CG12945, CG7600, mys, Akap200, CG14711, rdhB, CG4829, CG11113, Cyp304a1, CG6689, NLaz, CG17167, l(2)k05819-RB, CG30427-RC, Cndp2, dpr11, CG7099, CG11168, CG42502, Brd7-9, Ctr9,
CG32685-RC, CG3663, CG40045, CG34236, Cdc6, CG9175, Rift, Pif1, Octbeta2R, mfas-RO, CG31189, CG43089, Vsx2, Cad99C, CG14604, Nep5, CG9259, Osi15, CG32440, BcDNA.GH02712, Dred, CG15461, CG11693-RA, CG32306-RD, spaw,
Kah, CG45002, CG8500, Kmn2, Ptp36E, CG18649, Coq8, Cyp6a16, CG2604, Daxx, SPARC, GLS, CG4410, Kyat, CG12766, CG13887, CG3534, cert, LeuRS-m, Cyp311a1, Naam, Sws1, Ip6k, RpS21, CG13414,
CG14556, CG13856, CG11409, Tsp39D, CG14752, Nmda1, MagR, PGAP5, Nup58, wash, CG11247, CG10979, VhaAC39-1, Yif1, Alms1a, CG9304, dap, Flad1, CG14879, CG14995-RD, CG31546, CG14304, vers, CG34346-RD, Hmgcl,
kibra, PSMG1, Oatp33Ea, RpL35, Vps15, CG6788, CG31823, slow, CG14968, CG8539, CG13998-RA, IPIP, CG1703, CG15646-RA, Tsp66A, CG15141, CG7906, Fim-RD, alrm, Spn, Ugt36D1, CG42264-RA, CG17261, CG15145, CG10479,
Alp7, CG15449, RagA-B, Polr3B, Pvf3, CG4301, Teh1, Tti1, mRpS5, lap, CG3704, Prosbeta7, Rap2l, CG10445, bmm, ken, CG9117, CG4907, Kcmf1, eIF4G1, bai, mRpS31, CG32815, PyK, hig,
Scsalpha2, CG42481-RA, Rep, klg, AdipoR, sm, Tim22, holn1, Ir64a, Prps, CG10660, CG12338-RA, Mcr, CG1571, Tob, CG30280, CG11617, CG14969, Pax-RF, CG12934-RA, CG8814, CG5039, CG13728, CG11523, CG6425,
nwk-RA, CG8163, CG3884, Oda, Chpf, NELF-B, CG30346, CG6329, CG5339, CG12069, CG17127, RpL13A, CG30345, Cul2, Prosbeta1, CG42321-RH, CG11910-RA, Pfdn5, Tbce, CG32763-RA, CG6661, agt, CG16758, CG6126, Ttc19,
CG4887, PolD1, CG2225, CG42741, Cyfip, PKD, CG32832, Gyc89Da, CG10444, CG31407, Pat1, Hrs, CG42650, sub, CG16711, Klc, RhoGEF2, CG5989, Obp69a, axo, zld, CG5068, exex, CG45263, Nepl9,
Mgat3, CG14235-RA, Cyp313a5, CG3880, mRpL53, CHMP2B, mei-P26, Polr1A, CG15375, CG42361-RA, Tsp42Eg, CG7148, Rpn6, Idua, CG16717, Dop2R, Dip-C, CG10508-RG, RpS15, Cpes, dlt, Hrb87F, fsd, CG14408, sfl,
CG17689-RA, sle, lolal, CG13712, CG12607, CG11158, GstD3, CG14767-RB, rho-6, hng2, Secp43, snRNP-U1-C, Hil, Set, CG3328, Send1, CG30349, CG46316, Graf, rho-7, Trf, ref(2)P, CNT1, Ugalt, Rbsn-5,
RagC-D, Ubc2, AP-2sigma, CG12849, mus304, CG33143-RC, Ets97D, Nop17l, CG14442-RA, Claspin, tal-AA, CG6878, CG4363, galectin, Vinc, Hsdl2, CG2111, CG13077, CG17562, CG10284, CG5608, CG34007, tlk-RC, UQCR-6.4L, CG8777,
spri, CG10226-RA, CG32712-RA, foxo, blow-RB, CG15237, Jon44E, hubl, Lsd-2, Grip, vib, CG33912, Sgf29, RpS20, CG9114, Vha26, cta, CG30271-RD, Rh7, SCAP, SamDC, cn, CG2247, CG15414, Ravus,
Tfb1, CG15327, alpha-Est9, Reepl1, LysP, CG8837, nocte, Vm32E, Atxn7, CG13775, CG42374-RA, CG6481, CG17209-RC, Wnt5, tai-RA, IP3K1-RA, CG14323, Zfrp8, pre-mod(mdg4)-AA, Tsen34, CG10011, CG6701, Echs1, dro4-RA, PH4alphaNE1-RA,
CG6013, drk, CG14346, CG34339-RB, CG2246, Polr2H, unc-104, CG31817, Ufc1, CG15460-RB, Spn42Db, CG31381-RA, CG11854-RA, Rnp4F, CG8774, CG34114-RB, Rrp6-RB, Cyp6a8, CG6465, CG17219, obst-J, CG3961, CG13155, Pask, CG32846,
CG34299, mura-RC, GC2, nerfin-2, AnxB10, eIF3e, gudu, Rrp4-RA, Nelf-E, CG7768, RfC38, CG13869, pyd, Snx16, Itpr, CG13197, sowah, CG33932, CG33111, dsd-RA, lace, CG12054, CG11470-RA, HDAC4, Hsp110,
RpL39, Vps16A, CG30051-RC, dind, NAAT1, Hsf, CG42534, CG34132, RnrS, IleRS-m, alpha-Catr, CG5445, TMEM216, slpr, CG33964, CG9168, rad50, CG3610, mei-9, Tret1-2, Pisd, GLaz-RA, NdufV3, CG13126, CG31787,
CG11682, CG7322, CG30484-RA, CG13760-RB, CG12862, CG8420, orb-RD, St1, Sec61beta, eIF3l, Ubc87F, Ufd4, Jhbp1, CG2017, 1, WASp, FER, CG13365, CG10747, CG31493, DEF8, Vamp7, CG30046-RB, CG34150, vlc,
CG6106, CG7329, CG15533-RA, CG34332, Mpcp2, CG31515-RA, CG4036, Imp, spir, CG33181, Dlish, CG8132, mbo, Naprt, TepIV-RA, PGRP-SC2, blow-RA, CG6908, pn, CG3793, Exn, tos, trx, CG13159, Lac,
KP78a, CG31141, AsnRS, CG14207-RA, Con, Cubn2, sut1, CG33978, boi, CG3815, Hn, CG7214, Sfp53D, CG12384, SMSr, CG17258, CG33290, CG17104, Nnf1a, CG15705, CG13659, CG34370, PIG-M, CG4570, CG11703,
CG12121, Neb-cGP, MstProx, BcDNA:LD21794, Actn3, CG42361, Ssl2, CG2310, sel, CG13654, CHES-1-like-RA, msn, Vps45, stg, Golgin245, COX7B, Phae1, 4E-T, aurA, PsGEF, Hakai, CCT5, CG4714, CG15771, Atg4b,
Krn, gpp, JhI-21, CG12929-RB, CG17014, RASSF8, ND-20, bbc-RB, mRpS29, achi, hpo, CG15365, CG15696, Charon, CG7024, CG14411, jub, CG34310, REG, CG30289, thw, CG32845-RA, dgt3, CG9084, CG33142,
CG13868, CG31075, CG11891, CG18563, Prosap, Eno, vap, CG32808-RA, CG11779-RA, CG4678, CG5757, bon, Pits, CG46320, cib, MnM, mRpL17, CG15160, CG1637, tyf, Tre1, CG10516, Rab3, tok, pygo,
Papst2, DMAP1, CG17337-RA, kin17, CG10947, RYBP, Hsp67Bc, CG30411, 0670, Smvt, lilli, 14-3-3epsilon, CG14326, CG18659-RA, slv, Lsp2, QIL1, CG6766, tkv-RC, BtbVII, tub, CG15117, chm-RA, dmrt93B, CG32683,
CG17928, CG9391, GM130, CG42571, CG17985, nudE, Sk2, CG32549-RA, Npc2a, Dad1, Cyp4e2, Cul3, Rh4, CG13117, Jhbp16, adp, CG14764-RB, Nup107, Ykt6, CG8675, mask, ATPsyngamma, CG7382, Fdh, CG32473-RA,
spg, CG10035-RA, CG3223, NimC3, CG14069, CG12506, cbt, Tbcd, AGO2, CG15545, CG15250-RA, shn-RC, CG14876, CG42613, Pdhb, CG17378, CG14331-RC, rpk, Sytbeta, CCDC53, RpL7A, tmod-RA, Obp56i, Acat1, alpha-Est3-RA,
CG7477, meso18E, aux, Sol1, CG33205-RH, sif, CG3626, APC10, bor, Arl4, Prx6b, CG34190, CG32214, skd, CG7166, CG30492, subdued, Syx18, Jon65Ai, CG13551, I-2, CG6310, CG11035, CG32074, CG13689,
CG42703, CG34330-RA, CCHa1, CG30187, Mur11Da, CG16956-RA, luna, Srp72, Tsp, BG:DS00941.11, CG10413, mRpL34, Pka-R1, CG13251, Arp8, CG17780, GstE10, CG4199, RpL26, CG17734-RB, tun, RpL28, Polr2J, CG30196-RA, RIOK2,
Tsp42Eo, otk, ara, CG6726, Got2, RpL15, CG5250, CG11873-RA, Rad17, nAChRalpha5, CG32428-RA, Setx, CG42371, Cpr78Cb, Arpc4, ABCB7-RB, Aats-lys-RC, Irp-1B, CG10903, fog, lbe, Cyp6a18, CG14933, NaPi-III, CG13070,
Gapdh2, CG43997, alpha-Cat, CG2641, CG13165-RA, CG33098, CG17754, Rbp2-RB, Spag1, CG11655, Tsp42Ed, CG46314, CG9067, sand, CG31715, CG11436, CG1896, CG11563, stx, Cpsf5, BcDNA.GH09358, Rca1, Rrp6, CG30271-RC, Gr64c,
CG32845, CG17782, TyrRS, CG1607, Saysd1, ATPsynC, MESR4-RB, RpS27A, Ogdh, Rop, CG11271, Npl4, CG18420, CG11970, CG14764, CG34287, Arfip, Cisd2, BubR1, Dcr-2-RA, vsg, CG46318, CG42591-RA, CG14446-RA, ND-49,
mRpS16, Pez, CG12963-RD, CG33143, Reg-5, Ugt49C1, CG14676, Meics, CG14079, JMJD6, Bem46, DCTN6-p27, CG1486, apolpp, CG8950, CASK, twit, tpr, TpnC73F, CG30001, frm, CG42264, Dak1-RA, ebo, CG10584,
Rab26, lost, CG30156, Ns1, PPO3, Pdfr, CG5849, RecQ4, S6KL, Vha100-2, CG15126, CG32073-RA, CG34141-RA, Atf6, crok, Cyp9f2, qm, CAH7, Naa20A, CG5618, M7BP, sicily, FMRFa, CG3071, CG31149-RA,
CG30016, fest, CG5359, CG2218, CG18259, sec24-RA, Cep97, Arf1, Myc, CG14764-RA, CG33784, CG4476, CG34205, CG32017, CG44249, CG30460, Su(var)2-10, MP1, CG42784, CG46306, Hex-t2, CG11693, Cirl, CG14635, CG10249-RJ,
CG17159-RB, Nacalpha, alpha-Spec, Moe, ppk13, CG14864, PMCA, CG7432, mei-218, Ir100a, Gdap1, gh06087, Sms, Cph, vkg-RA, CG7326, mura, MSBP, His2Av, HmgZ, Idgf6, Prestin, Ugt37c1-RA, CG8176, qless,
Gyc76C, fdl, Uch-L5, mip40, CG31643, Lerp-RA, Vrp1, ben, CG44286, pre-mod(mdg4)-X, CG43935, CG32588, Rfx, Non2, nxf2, RabX1, exo84-RA, Pka-C1, Bdp1, Su(H), CG13638, mTerf3, CG32847, Df31, anon-WO0172774.89,
CG9107, nrv1, Cyp318a1, timeout, wun, CG5013, CG17739, CG34163, CycB, bc10, cal1, ifc, beat-IIa, CG12213-RB, hyx, CG14721, CG10738, ND-24L, CG6428, Tcs6, CG5446, CG14047-RF, wtrw, Coq2, Fmr1,
CG3640, tna-RB, Sas10, Gas41, NimC2, CG11560-RA, fd102C, Nna1, CG9702, NK7.1, CG30062, Elp1, CG31522-RD, mib1, Phb2, CG14174-RA, CanB, Oct-TyrR, CG13877-RA, CG12698, CG17782-RA, Mys45A, CG8097, srp, CG3609,
AP-2alpha, CG14292-RA, CG13766, Hmbs, Sin3A, Hibch, ppk12, CG9577, CG30080, Ilk, beat-Ia, CG14456, Sec61alpha, Gbeta13F, CG5808, PICK1, CG4610, Sec24AB, Ugt50B3, CG14285, CG4627, CG13295, CG43886, Nf-YA, CG9837,
CG13871, CG7970, CG31371-RB, CrebA, Gdap2, CG4318, Dip2-RA, Spred, CG30427, CG30105, CG33082-RA, CG13358, eIF3a, BcDNA.GH05095, BoYb, Spn42Dc, insv, CG4949, Cds, rtet, Cdk5, P5CDh1, Mos, glob1, CG7565,
LTV1, CG42372, CG2906, Taf2, Prp8, Ggamma30A, sno, IP3K2, CG5180, CG8839, Ing5, Ntf-2, CG33062, CG7320, Nox, CG5167, Syb, PheRS-m, Nmd3, dgt2, eff, CG3698, Targ, CG2889, dao,
Inx5, CG5112, Rad51D, CG32249, CG17625, cnk, Grp170, Ndf, Fili, Trf4-2
